Organism: Bos taurus
Source: Gene Ontology annotations
Aspect: molecular function
Evidence codes: IBA biological aspect of ancestor; IEA electronic annotation; ISS sequence or structural similarity

Genes annotated directly (3):
- PFN4 (profilin family member 4): enables, IBA
- TWF1: enables, IBA
- ABITRAM: enables, IEA; ISS; IBA

Genes annotated directly: enables, IEA; IBA (4):
A0A3Q1LTD7 COBL TMSB10 TMSB4

Genes annotated directly: enables, IEA (11):
- A0ABI0P1U5
- COBLL1 (cordon-bleu WH2 repeat protein like 1)
- CORO1A (coronin 1A)
- LIMA1
- MRTFA (myocardin related transcription factor A)
- MTSS2 (MTSS I-BAR domain containing 2)
- MYL2 (myosin light chain 2)
- PFN2 (profilin 2)
- PKNOX2 (PBX/knotted 1 homeobox 2)
- PRKCE (protein kinase C epsilon)
- TWF2

GO term: actin monomer binding
Binding to monomeric actin, also known as G-actin.
Identifier: GO:0003785
Synonyms: G actin binding
Parent terms: is a actin binding
